dentin dysplasia type IB
Saccharomyces cerevisiae S288C, Alliance of Genome Resources disease annotations

A dentin dysplasia characterized by teeth with crowns that have normal morphology and roots that are short, blunt, and malformed, resulting in tooth hypermobility and subsequent exfoliation of permanent dentition starting in the second decade that has material basis in heterozygous mutation in the VPS4B gene on chromosome 18q21.

Identifier: DOID:0070705
Synonyms: DENTIN DYSPLASIA, TYPE IB
Parent terms: is a autosomal dominant disease; is a dentin dysplasia
Evidence codes: IEA electronic annotation

Associated genes (1):
- VPS4 (AAA family ATPase VPS4): implicated via orthology, IEA based on VPS4B (Hsa)
